Reduced phenylalanine hydroxylase level
Homo sapiens, Human Phenotype Ontology gene annotations

A reduction in phenylalanine 4-monooxygenase level.

Identifier: HP:0005982
Parent terms: is a Abnormal circulating enzyme concentration or activity

Genes with this phenotype in their diseases (1):
- PAH (phenylalanine hydroxylase): phenylketonuria (OMIM:261600)
